Organism: Xenopus tropicalis
Source: Alliance of Genome Resources disease annotations
Evidence codes: IEA electronic annotation

Associated genes (1):
- lhx4 (LIM homeobox 4): implicated via orthology, IEA based on LHX4 (Hsa)

Disease: combined pituitary hormone deficiency 4
A combined pituitary hormone deficiency that has material basis in heterozygous mutation in the LHX4 gene on chromosome 1q25.
Identifier: DOID:0061017
Synonyms: combined pituitary hormone deficiency with or without cerebellar defects; CPHD4; LHX4-RELATED CONDITION; short stature, pituitary and cerebellar defects, and small sella turcica; short stature-pituitary and cerebellar defects-small sella turcica syndrome
Parent terms: is a autosomal dominant disease; is a Multiple Abnormalities; is a combined pituitary hormone deficiency
